Organism: Mus musculus
Source: Gene Ontology annotations
Aspect: cellular component
Evidence codes: IBA biological aspect of ancestor; IDA direct assay

Genes annotated directly (2):
- Rad17 (RAD17 checkpoint clamp loader component): is active in, IBA
- Rif1 (replication timing regulatory factor 1): is active in, IDA PMID:24735877; IBA

Further genes annotated to more specific terms (11):
- Terf2ip
- Acd (adrenocortical dysplasia)
- Pot1a (protection of telomeres 1A)
- Stn1 (STN1, CST complex subunit)
- Pot1b (protection of telomeres 1B)
- Terf1
- Terf2
- Terb1 (telomere repeat binding bouquet formation protein 1)
- Tinf2 (Terf1 (TRF1)-interacting nuclear factor 2)
- Ten1 (TEN1 telomerase capping complex subunit)
- Ctc1 (CTS telomere maintenance complex component 1)

GO term: chromosome, telomeric repeat region
A complex of DNA and protein that seals the end of a chromosome. The telomeric repeat DNA consists of simple tandemly repeated sequences specific for each species. Typically one strand is G-rich and the other C-rich. The G-rich strand forms a 3'-terminal overhang, the length of which varies with species. The single strand overhang is bound by a variety of proteins, including telomere capping proteins that bind to the single-stranded DNA and seal the telomeric loop.
Identifier: GO:0140445
Parent terms: is a chromosome, telomeric region
Child terms with annotated genes: telomere cap complex (11)
